# GOCC_TRANSFERASE_COMPLEX_TRANSFERRING_PHOSPHORUS_CONTAINING_GROUPS

Organism: Mus musculus
Source: MSigDB 2026.2.Mm, GO cellular component

transferase complex, transferring phosphorus-containing groups

Members (301):
Polr3d, Polr1h, Atxn7l3, Tuft1, Pard3, Pik3cg, Tgfbr1, Becn1, Pik3r2, Gtf2e1, Taf6l, Cdk11b, Tgfb1, Pole, Pik3r4, Ugt3a2, Gtf2h1, Cab39, Cdk15, Trrap, Uvrag, Phka2, Polr3c, Terc, Vac14,
Cdk8, Taf13, Gtf2f2, Csnk2a1, Becn2, Ctr9, Taf7l, Taf11, Taf9, Ccnjl, Tab2, Xrcc6, Prkaca, Smcr8, Ccnq, Pik3r1, Gtf2b, Pole4, Zbtb7a, Mapkap1, Prkdc, C9orf72, Stk11, Tbpl1, Pole2,
Rev3l, Taf1, Pold2, Rtf1, Ceacam2, Gtf2h3, Phkg2, Prkci, Tert, Insrr, Pfkfb3, Ercc2, Pik3c3, Taf4b, Ccnh, Psmc5, Gnptg, Ccng1, Has3, Pik3r3, Trim40, Ccne2, Rictor, Ccnd3, Taf6,
Pfkm, Stradb, Med12, Irs1, Rptor, Erc1, Polr1a, Tgfbr2, Polr3b, Insr, Amh, Cdk7, Raf1, Alg14, Pole3, Map3k7, Polr1e, Mlst8, Nrbf2, Ercc3, Polr3g, Pola2, Dna2, Ccnt1, Gtf2f1,
Ccnb2, Ikbkg, Pex2, Tada3, Polr3a, Amhr2, Pik3cb, Has2, Taf10, Gtf2a2, Prkag1, Ext2, Cdk13, Ccnk, Cdk5r1, Pik3r5, Polr2f, Tbp, Atg101, Ccng2, Gmppb, Pfkl, Chuk, Prpsap1, Ccnc,
Mtor, Polr2c, Acvr1c, Pold4, Polr2i, Cdk19, Prkacb, Tgfb3, Prkab2, Taf7l2, Prkar2a, Cks2, Cks1b, Ins2, Has1, Pfkp, Polr3f, Prkaa1, Taf9b, Map3k5, Igf1r, Cdc7, Polr1f, Skic8, Prkar2b,
Alg13, Gtf2a1l, Polr2m, Cdk6, Ins1, Pycard, Csnk2a2, Polrmt, Fig4, Cdkn2d, Cdk14, Las1l, Taf5, Mnat1, Kras, Dapk1, Pik3cd, Ikbkb, Pik3r6, Polg2, Polr1c, Strada, Ccnt2, Pold3, Polr2e,
Mad2l2, Polr1b, Ulk1, Polr2j, Prpsap2, Brd4, Usp22, Tcea1, Prkx, Ccne1, Znfx1, Pard6a, Ccnd2, Ccnl2, Rb1, Prkar1b, Ccnf, Ext1, Taf5l, Pola1, Phkg1, Taf7, Polr1g, Ccna2, Tbc1d5,
Bccip, Cdk1, Atg14, Polg, Smg1, Prkag3, Ccnb1, Cdc73, Acvr2a, Snw1, Cdkn1a, Prim2, Ccni, Polr3e, Tab1, Tab3, Pcna, Paf1, Atg13, Cdk18, Tex24, Taf8, Polr2d, Ccnb3, Cdk4,
Akap14, Taf3, Polr2h, Phkb, Gtf2h4, Prps1, Smg8, Prkag2, Taf12, Prkaa2, Med13, Crcp, Polr3gl, Polr2g, Ugt3a1, Ccna1, Supt3, Pfkfb2, Pfkfb1, Ccnd1, Eny2, Cdk5r2, Rpap1, Nek10, Rb1cc1,
Ccny, Polr3k, Leo1, Gtf2a1, Myzap, Dbf4, Gmppa, Gtf2h2, Atxn7, Polr2b, Acvr2b, Taf4, Pikfyve, Gtf2e2, Taf2, Gtf2h5, Cdk16, Papss1, Cdk12, Cdk9, Acvr1, Polr1d, Pkm, Prkar1a, Cdk17,
Ccnj, Cdk5, Polr2k, Prim1, Polr3h, Gnptab, Prkab1, Ccno, Phka1, Cdk2, Pklr, Pold1, Csnk2b, Xrcc5, Sesn2, Pik3ca, Ccnl1, Polr2a, Smg9, Prps2, Cdk10, Kat2a, Polr2l, Prps1l3, Acvr1b,
Cnppd1

Exact source: GO:0061695
